PKNOX2 (PBX/knotted 1 homeobox 2)
Homo sapiens, ChEA3 tissue library, retina

Content: genes co-expressed with the factor in samples of this tissue

Co-expressed genes (300):
TRIM58, TRPS1, SP5, RP11-138A23.1, NFATC2, ARAP2, MSX1, P2RY2, VGLL2, ANKRD30BL, BARX1, PRR18, SLC41A2, GATA5, CD2AP, KRT31, BHLHA15, PSG2, KRTAP5-1, MAFA, DDX43, RPS20P23, RBP7, RNF149, GTSF1L,
SEL1L, PSMD11, LARP4B, MAJIN, SLC7A1, HDLBP, FLNC, CHST13, YOD1, TMEM248, DUX4L19, DOLPP1, PIK3C2A, ETF1, KRT18P41, CTBP2P6, TMED5, IL5, DOCK6, DOCK5, OR2AO1P, CHAC1, UBQLN4P1, SPCS3, ZNF213,
CDR2L, OR2W3, RP11-640B6.1, HSPH1, LL0XNC01-138C3.2, PAQR5, UBE2V1P5, PDCL2P2, SLC47A1P1, YTHDF3, HECA, CRACDL, OOEP, NOMO3, IFNA22P, AC008173.1, HLA-A, KRT34, SYPL2, ARFGEF3, GLIS3, LARP1, MCOLN1, MSMO1, RP11-566K19.9,
RARRES2P9, BMP8A, PSMD5, RB1, SAMD4A, RP11-349F21.1, BX842568.2, MLEC, MAP3K2, GATAD2A, ADM, MEMO1P4, ZDHHC3, UBQLN1, ANXA3, SEC24A, RP11-244K5.6, IRS2, PKN1, GNA13, GFOD1, MCAM, RP11-797H7.6, IFNA20P, SEC16A,
IFITM5, MRAS, GCH1, SPESP1, SRD5A3P1, RP11-715F3.1, MIEF1, IFNLR1, PDXDC1, SEC61A1, C6orf132, ARF1, NAA30, HSPB2-C11orf52, REXO1, LASP1, PNPO, SLC31A1, P4HB, FOSL2, HSPB8, ATP13A3, ARHGEF2, CTF2P, HHIPL1,
SIRPA, CTD-2104P17.1, IQGAP1, ELOVL5, BEND3, YBX2, PTP4A2, CHRD, TMEM95, DCAF10, ZNF280B, IHO1, CEBPA, VN1R84P, ANKRD36BP1, CERT1, AC018892.3, RAPGEF1, NET1, AC004231.7, POPDC1, NKX3-1, RAP1AP, EVC2, UFM1,
SAMD4B, RP11-263I1.1, SOD2P1, LITAF, TNFRSF18, PCDH1, DUX4L26, OSBP, KCNK13, PALLD, KRT80, ISM2, WNT9A, ASB6, MEX3D, H3P4, SEMA4D, SCX, MORF4L2P1, SLC30A7, USO1, CTH, CCDC117, WIZ, TMBIM1,
MSX2, APOA5, RP11-1292F20.1, TSHZ3, RFLNB, RARRES2, BNIP3P13, EIF4G1, MKX, RP3-336K20__B.2, DUXAP4, RPL5P13, GLRB, RALA, SRXN1, FSTL3, ELF4, HLA-B, SLC9C1, EIF1AD, RP11-804F13.2, PDSS2, TMEM131, DAG1, HEATR5A,
OSTM1, PPP6R1, TPM3, CTB-186H2.2, SESN2, STAU1, TBXT, PGM5, GID4, MED26, DENND2D, ATL3, ATF3, AC002486.2, BNIP3P8, SLC36A1, HSPB2, HCFC1, FAT1, RP11-23B7.4, KHSRP, OOSP1, MAP3K10, RHOXF1P1, SLC35C1,
LGALS2, LATS2, USF1P1, SLC39A8, HS3ST3A1, FGF21, SGMS2, FLRT2, RP11-115P21.1, DUX4L16, OSGIN2, TRIP12, PYROXD1, CDC42EP1, SORT1, OTUD1, TMED7, BOK, VAMP3, RP11-570J4.2, CDV3, MRGPRD, BROX, UBE3C, SC5D,
TMED7-TICAM2, DAZAP1, KIF13A, ALS2, TMEM33, CH17-13I23.2, JPH1, HSPG2, APBA3, ADM2, CALU, PIK3CB, ERO1B, RBMY2WP, WIPF1, SLC67A2, DRD5P1, RASSF3, UBE4A, CNOT6LP1, SLC35F6, FAM90A27P, NPBWR1, BEGAIN, CGREF1,
GNA11, CTD-2537I9.19, PHACTR2, ZBTB2, H3-7, SERTAD2, RAB5B, KBTBD12, CDY4P, DSC2, SACK1H, MFHAS1, CLDN23, MAPKAPK2, CYP51A1, PABPC1, FAHD1, MATN2, CA15P2, ZBTB7A, RIN3, ZNF444P1, NATD1, ILRUN, ACTR3C
